Organism: Homo sapiens
Source: ChEA3 tissue library, all tissues
Content: genes co-expressed with the factor in samples of this tissue

Co-expressed genes (300):
SCAF1, ZNF865, ITPK1, TLE5, MINK1, CIC, NFIC, ATP6V0C, CAMTA2, FBRS, PLEKHM2, REXO1, USF2, TMEM259, SH3GLB2, PIP5K1C, LRP10, DGKZ, PPP1R12C, NCOR2, INF2, OGFR, PPP1R9B, TNK2, STK11,
ABHD17A, GNB2, GRINA, MXD4, DNAJB2, ZMIZ2, RXRA, CENPB, ANXA11, CEP170B, KLF16, TRIM8, DNM2, CPLX1, EPN1, UPF1, PRR12, FBRSL1, TOLLIP, MAFK, MGRN1, ZNF598, WBP2, CAPNS1, RPL28,
SBNO2, SBF1, MEF2D, MT-ND6, BCL9L, TNRC18, MAPK8IP3, WDTC1, BTBD2, GAK, ATN1, AP3D1, RNF187, VAMP2, CLCN7, AGPAT3, ZBTB4, WDR81, PPP6R1, ZER1, MT-ND3, SLC2A4RG, ULK1, UBALD2, SIRPA,
EFHD2, SKI, AGAP3, MAP2K7, IQSEC1, ANAPC2, TAOK2, ARL8A, ERF, CBX7, HNRNPUL2, GSK3A, EML3, PRKACA, CAPN15, CHMP4B, KMT2B, CTDSP1, DNAJC5, UBXN6, EHBP1L1, TOM1L2, SYN1, MARK2, ACAP3,
SSH3, CSNK1G2, TGFB1, INTS1, NELFB, PTPN23, ATXN7L3, ABCA2, SNCB, CEBPB, PDXK, CTDNEP1, HCN2, TMEM127, CRTC2, MAP3K11, TFE3, PLXNB2, UBALD1, ZNF316, RAB35, ZFYVE28, LYNX1, MLLT6, ZNF777,
ACTN4, PNPLA6, AP2A2, SCRIB, ATP13A1, PPP3R1, PACS1, CEBPD, MYO9B, GNAI2, GAS2L1, SDF4, TSC22D4, TPCN1, PIM3, RAB11B, YPEL3, SLC25A23, MED25, SNRNP70, MAP2K2, TPRG1L, KCNC3, MLLT1, AKT1S1,
ARF3, PPDPF, ZNF787, KLF13, KIFC2, LENG8, CABP1, IER5L, NUCB1, ABR, NRGN, PRKAR1B, CCK, SUN2, DVL1, RPS6KA4, ATXN2L, MAFG, PAQR6, GRK2, CAMK2N1, ZNF358, SART1, CAMKK2, MAP3K10,
NACC2, MAPKAPK2, RALGDS, KLC2, MKNK2, PKD1, RNF208, CLTB, MICALL2, ZDHHC8, PPARD, MVP, ZSWIM8, PTK2B, RFNG, AKT1, CLASRP, VWA1, SGSM2, DMTN, GIT1, SNPH, SCYL1, TCIRG1, CALM3,
TYK2, CD81, CA11, KCNAB2, SSBP4, CLPTM1, STAT6, SYMPK, LMTK1, MT-ND1, KIAA0930, NBL1, TEF, CNOT3, TBC1D10B, XAB2, DPP7, DGKQ, FURIN, MYO1C, TPPP, MIB2, KDM2A, ANKRD11, GAS7,
RAI1, MGLL, PCNX3, CHRM1, KIF1C, GIPC1, BCL3, INPPL1, RAC1, CSK, SORBS3, SEPTIN9, RP4-583P15.15, MGAT1, REPIN1, MROH1, TRAPPC14, CEND1, PGAP6, CLUH, MGAT4B, FAIM2, NACC1, ARHGEF2, CHD3,
KIAA0513, SPRYD3, SF3A2, ESRRA, DYNLL2, HNRNPUL1, SF1, MAP7D1, DNM1, JUND, ASPNAT, GNA11, KCNS1, GAA, CPTP, RAB5B, KIAA2013, SAMD4B, LMTK3, PITPNM3, HSPB1, TMEM184B, TMEM250, VASP, SRRM2,
PIEZO1, NHERF2, KCNH3, FOXO4, PHRF1, HDAC7, MTSS2, PRKCD, PHYHIP, RARA, FAM53B, ARFGAP1, TCF25, NFIX, SETD1A, AIFM3, MLXIP, UBE2M, RIPOR1, NCS1, UBN1, PTPA, PARP10, NCDN, NPEPL1

Transcription factor: ZBTB7A (zinc finger and BTB domain containing 7A)
